# factory

Organism: Homo sapiens
Source: Harmonizome dataset GeneRIF Biological Term Annotations
Set type: biological term
Association: gene-biological term associations from literature-supported statements describing functions of genes
Measurement: association by literature curation

Genes (8):
- GNMT (glycine N-methyltransferase)
- IL10 (interleukin 10)
- TNF (tumor necrosis factor)
- H2AX (H2A.X variant histone)
- GSTT1 (glutathione S-transferase theta 1)
- DNMT1 (DNA methyltransferase 1)
- GSTP1 (glutathione S-transferase pi 1)
- GSTM1 (glutathione S-transferase mu 1)
